KMN-80
Homo sapiens, Probes & Drugs

Targets (4):
- KCNH2 (potassium voltage-gated channel subfamily H member 2): cellular pActivity 4.54
- PTGER2 (prostaglandin E receptor 2): cellular pActivity 4.92
- PTGER3 (prostaglandin E receptor 3): cellular pActivity 6.06
- PTGER4 (prostaglandin E receptor 4): cellular pActivity 8.63
